congenital disorder of glycosylation type IIt
Homo sapiens, Alliance of Genome Resources disease annotations

A congenital disorder of glycosylation type II that is characterized by global developmental delay, poor overall growth, severely impaired intellectual development with absent language, and behavioral abnormalities and that has material basis in homozygous mutation in the GALNT2 gene on chromosome 1q41.

Identifier: DOID:0051049
Synonyms: CDG2T; CDG IIt; CDGIIt
Parent terms: is a congenital disorder of glycosylation type II; is a autosomal recessive disease
Evidence codes: IAGP association of genotype and phenotype

Associated genes (1):
- GALNT2 (polypeptide N-acetylgalactosaminyltransferase 2): implicated, IAGP
